Organism: Mus musculus
Source: Mouse Genome Informatics, Mammalian Phenotype annotations of single-gene genotypes

Genes whose perturbation gives this phenotype (9):
- Skil (SKI-like proto-oncogene): Skil<tm2Spw>/Skil<tm2Spw> PMID:22833129
- Lbh (limb-bud and heart): Lbh<tm1.2Kbri>/Lbh<tm1.2Kbri> PMID:23495064
- Anpep (alanyl aminopeptidase, membrane): Anpep<tm1Afk>/Anpep<tm1Afk> PMID:22983824
- Frmd3 (FERM domain containing 3): Frmd3<em1Zhaj>/Frmd3<em1Zhaj> PMID:38959315
- Cuzd1 (CUB and zona pellucida-like domains 1): Cuzd1<tm1Bag>/Cuzd1<tm1Bag> PMID:28278176
- Tnfaip3 (tumor necrosis factor, alpha-induced protein 3): Tnfaip3<m1Apb>/Tnfaip3<m1Apb> PMID:35464428
- Dgat1 (diacylglycerol O-acyltransferase 1): Dgat1<tm1Far>/Dgat1<tm1Far> PMID:15163627
- Gt(ROSA)26Sor (gene trap ROSA 26, Philippe Soriano): Gt(ROSA)26Sor<tm4(H1/tetO-RNAi:Ezh2)Arte>/Gt(ROSA)26Sor<+> PMID:23712803; Gt(ROSA)26Sor<tm5(H1/tetO-RNAi:Ezh2)Arte>/Gt(ROSA)26Sor<+> PMID:23712803
- Igfbp7 (insulin-like growth factor binding protein 7): Igfbp7<tm1.1Dds>/Igfbp7<tm1.1Dds> PMID:24505323

Phenotype: impaired mammary gland growth during pregnancy
defect in the extensive and rapid branching of the mammary ducts, expansion of mammary epithelium in the stroma between the ducts with or without abnormalities in nipple maturation in preparation for lactation
Identifier: MP:0012075
Parent terms: is a abnormal mammary gland growth during pregnancy
